Organism: Homo sapiens
Source: ChEA3 tissue library, lymphatic
Content: genes co-expressed with the factor in samples of this tissue

Co-expressed genes (300):
ZNF555, ZNF724, RP11-169L17.3, C8orf34, AGO3, AP4S1, TCF23, LRRC74B, ZNF8, FBXL18, ZRANB3, SEC14L6, ZNF708, GLIPR1L2, ZNF808, GYG2P1, SLC52A1, PTGES3L, ABHD1, ZNF665, FNBP1P1, RP11-820K3.3, CYP1A2, ZNF570, LRRC57,
PXMP4, ZNF527, DAND5, ZNF99, RNFT2, RP11-390M11.1, NPAP1, OLA1P2, RP11-111M22.2, ZNF791, BCL2L14, RP5-961K14.2, OPRD1, RP1L1, ZNF445, AL049794.1, CREG2, PCDHGB8P, RBM14-RBM4, COX18, ZNF268, ZNF483, UNGP1, TSPAN19, CYB5R5,
TMEM266, RAB3IP, ZSCAN2, FTO, C4orf36, RP11-153M7.3, KLHL33, MCM9, AC105339.1, SLC36A3, PGBD4, SLC9A4, PCDHB1, RP11-34P1.1, ZNF200, ADGRD2, AP005901.1, C2orf81, ZNF234, LNPEP, ANKAR, ZNF568, THAP6, ZNF79, ZNF583,
EYS, ZNF620, ATP9B, TVP23A, TADA2A, ZNF100, MDS2, ZNF43, ZNF626, NCMAP, RC3H1, XKR9, CDC20B, ZNF556, TAS2R43, L2HGDH, ZNF714, CATSPERG, GPR37L1, HERC2P8, MAGEB10, ERV3-1, TERB2, ZNF169, RP11-229P13.2,
RP11-98J23.1, HERC2P5, PEAK3, SLC35E3, CENPUP2, TNRC6B, FUT1, ZNF264, ZNF429, RP11-737O24.3, CABP4, AP003068.18, CYP3A43, CTD-2245F17.3, ZNF148, HOATZ, CCDC138, WDPCP, GGNBP1, AC110926.4, ZNF347, ABHD18, AL023875.1, SAMD5, RP11-266L9.1,
TAS2R13, NUBPL, CNDP1, ZNF616, CTB-134H23.3, LRP2BP, HOOK3, PCBD2, SLC29A4, TMEM236, FANCD2OS, IRGQ, NANOGNB, HCG4P7, CTD-3006G17.2, PDCD6IPP2, ODAPH, RP11-286N22.8, RP11-673D15.8, TMEM154, HLA-V, ZNF407, AC136289.1, DACH2, SMAD2,
GDAP2, ZNF490, RPL12P11, RAD54L2, ZNF766, PDE11A, ZNF551, TMEM105, TRNT1, ZNF141, ANGEL2, NUP43, ZIK1, ZNF805, EGLN1P1, CASP16P, TPTE2P6, TAF1A, FAM227B, ZNF562, P2RX5-TAX1BP3, AGBL1, AC083899.1, MAK, CCDC142,
TLCD3B, ALG11, XPNPEP3, LLPH, KDM5A, CHRNB4, ZNF674, ZNF776, FCAR, MGA, HYCC2, TMEM78, NSD1, SBNO1, SETX, RP11-775J23.2, SEC14L4, SH3GL1P2, ZNF440, FNIP1, MYCBP2, RP11-307A17.2, LIN54, AC006014.7, TRIM72,
DTX2P1, HCN1, ANKRD44, DDX25, ZNF790, AC068044.1, STRN3, RP11-56B16.1, AC111200.2, RP11-628J14.1, COL28A1, AFG2A, ACP4, RP11-613M10.8, HINFP, FBXL20, AC004980.10, ZBTB8B, DLEC1, TCEANC2, KBTBD12, ARID1B, CFAP74, XRN1, ZNF587B,
ZNF607, ZNF382, JMJD1C, DLEU1, RP11-188C12.2, PHC3, RP5-979D14.1, ZNF493, SLC34A3, ZNF850, RILPL1, LRCH3, ZNF675, PIK3CG, PKNOX2, MTO1, PPP5D1P, CTC-559E9.6, VENTXP4, RPS4XP13, BIRC6, PDE6A, AFG1L, CTD-3035D6.1, RP11-51L5.5,
MCPH1, RP4-701O16.5, DDX6, POU5F2, C11orf42, CYSLTR1, C6orf163, ZNF506, ICA1L, MTHFD2P1, ZNF430, SLC37A2, WASHC4, SUMO4, RP11-355K23B.1, ATP5MC2P4, USF3, DENND4A, VPS13C, LINC02898, BLOC1S3, ACSM6, METTL16, RP11-172F4.2, FRYL,
MYLK3, ZNF585A, ZNF681, ZNF546, DCLRE1C, TPMTP2, NPFFR1, RAD51L3-RFFL, SLC24A4, TMEM192, USP12PY, EXOSC6, MMACHC, SLC28A2, RP13-228J13.8, RP11-386M24.4, CREBRF, ZNF567, RP11-753B7.2, PCDHGA8, HS6ST1P1, RP11-356C4.6, POM121L8P, KRT18P36, ZKSCAN3

Transcription factor: ZNF557 (zinc finger protein 557)
